Disease: esophageal cancer
Species: Drosophila melanogaster
Database: Alliance of Genome Resources disease annotations
Description: A gastrointestinal system cancer that is located in the esophagus.
Identifier: DOID:5041
Synonyms: esophagus cancer; malignant tumor of esophagus
Parent terms: is a gastrointestinal system cancer; is a Esophageal Neoplasms
Child terms with annotated genes: palmoplantar keratoderma-esophageal carcinoma syndrome (1); esophageal carcinoma (119)
Evidence codes: IEA electronic annotation

Associated genes (24):
- Akt (Akt kinase): marker via orthology, IEA based on AKT1 (Hsa)
- CG13893 (uncharacterized protein): implicated via orthology, IEA based on SEC14 (Sce)
- CG15365 (uncharacterized protein): implicated via orthology, IEA based on LZTS1 (Hsa)
- Cyp12a4 (Cytochrome P450 12a4): marker via orthology, IEA based on CYP24A1 (Hsa)
- Cyp12a5 (Cytochrome P450 12a5): marker via orthology, IEA based on CYP24A1 (Hsa)
- Cyp12b2 (Cytochrome P450 12b2): marker via orthology, IEA based on CYP24A1 (Hsa)
- Cyp12c1 (Cytochrome P450 12c1): marker via orthology, IEA based on CYP24A1 (Hsa)
- Cyp12d1-d (Cytochrome P450 12d1 distal): marker via orthology, IEA based on CYP24A1 (Hsa)
- Cyp12d1-p (Cytochrome P450 12d1 proximal): marker via orthology, IEA based on CYP24A1 (Hsa)
- Cyp12e1 (Cytochrome P450 12e1): marker via orthology, IEA based on CYP24A1 (Hsa)
- Cyp301a1 (Cytochrome P450 301a1): marker via orthology, IEA based on CYP24A1 (Hsa)
- Cyp49a1 (Cytochrome P450 49a1): marker via orthology, IEA based on CYP24A1 (Hsa)
- E(spl)m3-HLH (Enhancer of split m3, helix-loop-helix): marker via orthology, IEA based on BHLHE41 (Hsa)
- Gpxl (Glutathione peroxidase-like): implicated via orthology, IEA based on GPX3 (Hsa)
- GstT1 (Glutathione S transferase T1): implicated via orthology, IEA based on GSTT1 (Hsa)
- GstT2 (Glutathione S transferase T2): implicated via orthology, IEA based on GSTT1 (Hsa)
- GstT3 (Glutathione S transferase T3): implicated via orthology, IEA based on GSTT1 (Hsa)
- GstT4 (Glutathione S transferase T4): implicated via orthology, IEA based on GSTT1 (Hsa)
- Ho (Heme oxygenase): marker via orthology, IEA based on Hmox1 (Rno)
- Myd88 (Myd88): marker via orthology, IEA based on MYD88 (Hsa)
- Pten (Phosphatase and tensin homolog): implicated via orthology, IEA based on PTEN (Hsa)
- spo (spook): implicated via orthology, IEA based on CYP1A1 (Hsa)
- spok (spookier): implicated via orthology, IEA based on CYP1A1 (Hsa)
- XRCC1 (XRCC1): implicated via orthology, IEA based on XRCC1 (Hsa)

Further genes annotated to more specific terms (101):
Abl, agt, Antp, Atg6, Axn, btl, CAH16, CAH4, CAH5, CAH6, CAH7, CAH9, Calr, Cdc5, CG11034, CG17684, CG33177, CG33178, CG4332, CG45002, CG7497, cora, CtsB, Cyp312a1, Cyp4ad1,
Diap1, Diap2, E(z), E5, Eaat1, Egfr, emb, ems, Eph, Ephrin, Ercc1, exd, FER, fkh, FoxP, fra, G9a, gbb, Gcn5, hop, Hr96, htl, HtrA2, JhI-21, Jra,
kar, Kdm4A, Kdm4B, Kdm5, kug, Lpt, lz, Mgstl, Mlh1, Mmp2, mnd, nAChRalpha1, nAChRalpha3, nAChRalpha4, nAChRalpha5, nAChRalpha6, nAChRalpha7, nAChRbeta1, nAChRbeta2, Nos, Odc1, Odc2, ome, osa, p53,
Pa1, Pc, Prosbeta1, Psc, Psi, ptc, Pvr, raskol, rho-5, rictor, run, RunxA, RunxB, smo, Sod2, spel1, spen, St1, St3, tefu, Tet, trr, upSET, Utx, WDR79,
Wwox
